olig2
Homo sapiens, Harmonizome dataset GeneRIF Biological Term Annotations

oligodendrocyte lineage transcription factor 2. This gene encodes a basic helix-loop-helix transcription factor which is expressed in oligodendroglial tumors of the brain. The protein is an essential regulator of ventral neuroectodermal progenitor cell fate. The gene is involved in a chromosomal translocation t(14;21)(q11.2;q22) associated with T-cell acute lymphoblastic leukemia. Its chromosomal location is within a region of chromosome 21 which has been suggested to play a role in learning deficits associated with Down syndrome. [provided by RefSeq, Jul 2008] (NCBI Entrez Gene Database, 10215)

Set type: biological term
Association: gene-biological term associations from literature-supported statements describing functions of genes
Measurement: association by literature curation

Genes (13):
- H3-3A (H3.3 histone A)
- ID2 (inhibitor of DNA binding 2)
- IL13RA2 (interleukin 13 receptor subunit alpha 2)
- LGR5 (leucine rich repeat containing G protein-coupled receptor 5)
- LMO1 (LIM domain only 1)
- MAG (myelin associated glycoprotein)
- MIR17 (microRNA 17)
- NOTCH1 (notch receptor 1)
- OLIG1 (oligodendrocyte transcription factor 1)
- OLIG2 (oligodendrocyte transcription factor 2)
- RHOA (ras homolog family member A)
- SHH (sonic hedgehog signaling molecule)
- TP53 (tumor protein p53)
